Set: abnormal chiasmata formation
Species: Mus musculus (genes given as human orthologs)
Database: Harmonizome dataset MPO Gene-Phenotype Associations
Description: atypical contact between nonsister chromatids of homologous chromosomes during meiosis I, precluding formation of the expected number of cross-shaped configurations representing recombination events (Mammalian Phenotype Ontology, MP_0008966)
Link: http://www.informatics.jax.org/searches/Phat.cgi?id=MP:0008966
Set type: phenotype
Association: gene-phenotype associations from phenotyping studies of knockout mice
Measurement: association by various assays depending on phenotype

Genes (8):
- HFM1 (helicase for meiosis 1)
- UBE2B (ubiquitin conjugating enzyme E2 B)
- EXO1 (exonuclease 1)
- CCNB1IP1 (cyclin B1 interacting protein 1)
- TEX12 (testis expressed 12)
- HORMAD2 (HORMA domain containing 2)
- HORMAD1 (HORMA domain containing 1)
- TRIP13 (thyroid hormone receptor interactor 13)
